# epoxide hydrolase activity

Organism: Aspergillus nidulans FGSC A4
Source: Gene Ontology annotations
Aspect: molecular function
Evidence codes: IBA biological aspect of ancestor; IEA electronic annotation; ISS sequence or structural similarity

Catalysis of the reaction: an epoxide + H2O = an ethanediol.

Genes annotated directly (2):
- AN5812: enables, IBA; IEA; ISS
- ANIA_00788 (alpha/beta fold hydrolase): enables, IEA

Genes annotated directly: enables, IBA (4):
- ANIA_03017 (epoxide hydrolase family protein)
- ANIA_04083 (alpha/beta fold hydrolase)
- ANIA_05262 (epoxide hydrolase)
- ANIA_07404 (alpha/beta fold hydrolase)

Identifier: GO:0004301
Parent terms: is a ether hydrolase activity
